Organism: Candida dubliniensis CD36
Source: Gene Ontology annotations
Aspect: biological process
Evidence codes: IEA electronic annotation

Genes annotated directly (2):
- CNH1 (Cnh1p): acts upstream of or within, IEA
- PMA1 (H(+)-exporting P2-type ATPase): acts upstream of or within, IEA

GO term: proton export across plasma membrane
The directed movement of hydrogen ions (protons) from inside a cell, across the plasma membrane and into the extracellular region.
Identifier: GO:0120029
Synonyms: hydrogen ion export across plasma membrane
Parent terms: is a export across plasma membrane; is a proton transmembrane transport
